YKG-1
Homo sapiens, Harmonizome dataset COSMIC Cell Line Gene CNV Profiles

A immortal human brain-derived cell line cell that has the characteristics: Human cell line derived from glioblastoma. TKG0453(Deposited from Tohoku Univ.). (Cell Line Ontology, CLO_0050640)

Set type: cell line
Association: gene-cell line associations by copy number variation of gene across cell lines
Measurement: copy number variation by microarray

Low copy number (4):
- C1orf185 (chromosome 1 open reading frame 185)
- UGT2B15 (UDP glucuronosyltransferase family 2 member B15)
- FAF1 (Fas associated factor 1)
- CDKN2C (cyclin dependent kinase inhibitor 2C)
